# cellular response to ATP (GO:0071318)

Organism: Homo sapiens
Source: miEAA, GO Annotations indirect mature

microRNAs (232):
hsa-miR-153-3p, hsa-miR-6802-3p, hsa-miR-520g-3p, hsa-miR-3617-5p, hsa-miR-6862-3p, hsa-miR-4793-3p, hsa-miR-4801, hsa-miR-6789-5p, hsa-miR-4732-3p, hsa-miR-23b-3p, hsa-miR-612, hsa-miR-6809-3p, hsa-miR-6754-3p, hsa-miR-6878-5p, hsa-miR-4653-5p, hsa-miR-647, hsa-miR-8485, hsa-miR-4262, hsa-miR-6790-3p, hsa-miR-219b-3p, hsa-miR-6499-3p, hsa-miR-323a-3p, hsa-miR-21-5p, hsa-miR-658, hsa-miR-4768-5p,
hsa-miR-1200, hsa-miR-99a-5p, hsa-miR-6860, hsa-miR-1247-5p, hsa-miR-148b-3p, hsa-miR-4278, hsa-miR-1909-3p, hsa-miR-4480, hsa-miR-6722-3p, hsa-miR-6768-3p, hsa-miR-4457, hsa-miR-3176, hsa-miR-128-3p, hsa-miR-218-1-3p, hsa-miR-4753-3p, hsa-miR-507, hsa-miR-6735-3p, hsa-miR-6805-5p, hsa-miR-15a-5p, hsa-miR-4468, hsa-miR-615-3p, hsa-miR-130a-5p, hsa-miR-329-5p, hsa-miR-5703, hsa-miR-6794-5p,
hsa-miR-302f, hsa-miR-455-3p, hsa-miR-4272, hsa-miR-6125, hsa-miR-3919, hsa-miR-665, hsa-miR-6720-5p, hsa-miR-6880-3p, hsa-miR-484, hsa-miR-495-5p, hsa-miR-3178, hsa-miR-650, hsa-miR-4284, hsa-miR-23c, hsa-miR-378a-5p, hsa-miR-3664-3p, hsa-miR-301b-5p, hsa-miR-4768-3p, hsa-miR-335-5p, hsa-miR-1910-3p, hsa-miR-6824-5p, hsa-miR-603, hsa-miR-216b-5p, hsa-miR-640, hsa-miR-641,
hsa-miR-3123, hsa-miR-6807-5p, hsa-miR-101-3p, hsa-miR-433-3p, hsa-let-7e-5p, hsa-miR-4731-3p, hsa-miR-92a-3p, hsa-miR-6732-5p, hsa-miR-4508, hsa-miR-26b-5p, hsa-miR-3928-3p, hsa-miR-557, hsa-miR-939-3p, hsa-miR-1298-3p, hsa-miR-367-5p, hsa-miR-6132, hsa-miR-221-5p, hsa-miR-181d-5p, hsa-miR-4520-3p, hsa-miR-4649-3p, hsa-miR-331-3p, hsa-miR-3922-3p, hsa-miR-3179, hsa-miR-3191-5p, hsa-miR-485-5p,
hsa-miR-4486, hsa-miR-6086, hsa-miR-130b-3p, hsa-miR-215-5p, hsa-miR-7703, hsa-miR-3652, hsa-miR-3187-5p, hsa-miR-3126-3p, hsa-miR-3929, hsa-miR-3915, hsa-miR-342-3p, hsa-miR-6770-5p, hsa-miR-4793-5p, hsa-miR-9-3p, hsa-miR-3680-3p, hsa-miR-7-5p, hsa-miR-4298, hsa-miR-148a-3p, hsa-miR-5692a, hsa-miR-3934-5p, hsa-miR-377-5p, hsa-miR-4450, hsa-miR-4484, hsa-miR-4695-5p, hsa-miR-3167,
hsa-miR-4707-3p, hsa-miR-298, hsa-miR-196a-3p, hsa-miR-1324, hsa-miR-4666a-5p, hsa-miR-1228-3p, hsa-miR-19a-5p, hsa-miR-1-3p, hsa-miR-6778-3p, hsa-miR-4716-3p, hsa-miR-6798-3p, hsa-miR-613, hsa-miR-1247-3p, hsa-miR-664a-5p, hsa-miR-4324, hsa-miR-4682, hsa-miR-412-3p, hsa-miR-4524b-3p, hsa-miR-186-5p, hsa-miR-4433b-3p, hsa-miR-6842-3p, hsa-miR-25-5p, hsa-miR-548an, hsa-miR-6511a-5p, hsa-miR-124-3p,
hsa-miR-19b-1-5p, hsa-miR-4312, hsa-miR-181a-5p, hsa-miR-4430, hsa-miR-5689, hsa-miR-7154-5p, hsa-miR-181b-5p, hsa-miR-4662a-5p, hsa-miR-876-5p, hsa-miR-3175, hsa-miR-4433a-3p, hsa-miR-6512-3p, hsa-miR-6511b-3p, hsa-miR-6821-3p, hsa-miR-765, hsa-miR-383-3p, hsa-miR-508-5p, hsa-miR-6833-3p, hsa-miR-25-3p, hsa-miR-6511a-3p, hsa-miR-3154, hsa-miR-130b-5p, hsa-miR-661, hsa-miR-6849-3p, hsa-miR-1229-3p,
hsa-miR-512-5p, hsa-miR-448, hsa-miR-1827, hsa-miR-186-3p, hsa-miR-4505, hsa-miR-301a-5p, hsa-miR-192-5p, hsa-miR-520h, hsa-miR-3190-5p, hsa-miR-146a-3p, hsa-miR-6836-5p, hsa-miR-4516, hsa-miR-6852-3p, hsa-miR-600, hsa-miR-150-5p, hsa-miR-6793-3p, hsa-miR-5189-5p, hsa-miR-19b-2-5p, hsa-miR-624-3p, hsa-miR-4478, hsa-miR-1290, hsa-miR-6852-5p, hsa-miR-6784-3p, hsa-miR-544b, hsa-miR-510-5p,
hsa-miR-206, hsa-miR-324-5p, hsa-miR-572, hsa-miR-4794, hsa-miR-125a-3p, hsa-miR-450b-5p, hsa-miR-3909, hsa-miR-718, hsa-miR-582-5p, hsa-miR-6884-5p, hsa-miR-8073, hsa-miR-152-3p, hsa-miR-627-3p, hsa-miR-95-5p, hsa-miR-223-3p, hsa-miR-3921, hsa-miR-23a-3p, hsa-miR-766-3p, hsa-miR-5787, hsa-miR-6516-5p, hsa-miR-7160-5p, hsa-miR-3121-3p, hsa-miR-4434, hsa-miR-7977, hsa-miR-764,
hsa-miR-181c-5p, hsa-miR-16-5p, hsa-miR-877-3p, hsa-miR-218-5p, hsa-miR-24-3p, hsa-miR-3612, hsa-miR-1285-3p
